Organism: Schizosaccharomyces pombe
Source: Gene Ontology annotations
Aspect: molecular function
Evidence codes: IBA biological aspect of ancestor; IEA electronic annotation; IGI genetic interaction

Genes annotated directly (1):
- leu1: enables, IGI with SGD:S000000523 PMID:3063400; IEA; IBA

GO term: 3-isopropylmalate dehydrogenase activity
Catalysis of the reaction: (2R,3S)-3-isopropylmalate + NAD+ = 4-methyl-2-oxopentanoate + CO2 + NADH.
Identifier: GO:0003862
Parent terms: is a oxidoreductase activity, acting on the CH-OH group of donors, NAD or NADP as acceptor
